Cell type: T cell, Venous blood
Species: Homo sapiens
Database: CellMarker 2.0
Cell Ontology: CL:0000084
Papers: Genetic landscape and autoimmunity of monocytes in developing Vogt-Koyanagi-Harada disease. Proceedings of the National Academy of Sciences of the United States of America 2020 (PMID 32989127)
Tissue: Venous blood
Condition: normal

Marker genes (3):
- CD2 (CD2 molecule): experiment (PMID 32989127)
- CD3E (CD3 epsilon subunit of T-cell receptor complex): experiment (PMID 32989127)
- CD3D (CD3 delta subunit of T-cell receptor complex): experiment (PMID 32989127)
